# PD227286

Organism: Homo sapiens
Source: Probes & Drugs

Targets (10):
- GLA (galactosidase alpha): biochemical pActivity 5.15
- GAA (alpha glucosidase): biochemical pActivity 4.9
- LMNA (lamin A/C): biochemical pActivity 6.85
- TSHR (thyroid stimulating hormone receptor): biochemical pActivity 4.6
- HPGD (15-hydroxyprostaglandin dehydrogenase): biochemical pActivity 4.6
- ALDH1A1 (aldehyde dehydrogenase 1 family member A1): biochemical pActivity 5.0
- CASP1 (caspase 1): biochemical pActivity 5.5
- KDM4E (lysine demethylase 4E): biochemical pActivity 4.6
- HSD17B10 (hydroxysteroid 17-beta dehydrogenase 10): biochemical pActivity 5.1
- CASP7 (caspase 7): biochemical pActivity 5.4
